# retinal telangiectasia

Organism: Rattus norvegicus
Source: Rat Genome Database disease ontology annotations
Evidence codes: ISO sequence orthology

A group of rare, idiopathic, congenital retinal vascular anomalies affecting the retinal capillaries. It is characterized by dilation and tortuosity of retinal vessels and formation of multiple aneurysms, with different degrees of leakage and exudates emanating from the blood vessels.

Genes annotated directly (4):
- Vegfa (vascular endothelial growth factor A): severity, ISO PMID:23221067
- Crb1 (crumbs cell polarity complex component 1): ISO from CTD PMID:11389483
- Kdr (kinase insert domain receptor): ISO PMID:23221067
- Ctc1 (CST telomere replication complex component 1): ISO from CTD PMID:22267198

Further genes annotated to more specific terms (7):
- Rcbtb1 (RCC1 and BTB domain containing protein 1)
- Bap1 (BRCA1 associated deubiquitinase 1)
- Pot1 (protection of telomeres 1)
- Crb1<m1>
- Ctnna1 (catenin alpha 1)
- Stn1 (STN1 subunit of CST complex)
- Rho (rhodopsin)

Identifier: DOID:7736
Synonyms: retinal telangiectases; retinal telangiectasis
Parent terms: is a telangiectasis; is a retinal vascular disease
Child terms with annotated genes: Coats disease (7); Idiopathic Juxtafoveal Retinal Telangiectasia (2)
